Organism: Dictyostelium discoideum
Source: Gene Ontology annotations
Aspect: biological process
Evidence codes: IBA biological aspect of ancestor; IEA electronic annotation; ISS sequence or structural similarity

Genes annotated directly (15):
- ogg1 (8-oxoguanine DNA-glycosylase): involved in, IEA
- ercc1: acts upstream of or within, ISS | involved in, IBA
- rad4: involved in, IEA; IBA
- DDB_G0283189 (hypothetical protein): acts upstream of or within, ISS
- gtf2h3 (general transcription factor IIH, polypeptide 3): involved in, IEA; IBA
- ercc6 (CHR group protein): acts upstream of or within, ISS
- repD (transcription factor IIH component): acts upstream of or within, ISS PMID:9171087 | involved in, IEA; IBA
- rcbA (repC-binding protein A): involved in, IEA
- gtf2h5 (transcription initiation factor IIH5): involved in, IEA
- gtf2h1 (general transcription factor IIH component): acts upstream of or within, ISS | involved in, IEA; IBA
- gtf2h4 (TFIIH subunit): acts upstream of or within, ISS | involved in, IEA; IBA
- repB (transcription factor IIH subunit): acts upstream of or within, ISS PMID:9171087 | involved in, IEA
- ercc4: acts upstream of or within, ISS
- gtf2h2 (TFIIH subunit): acts upstream of or within, ISS | involved in, IEA; IBA
- DDB_G0294290 (xeroderma pigmentosum group G family protein): involved in, IEA; IBA

Genes annotated directly: involved in, IBA (5):
- apnB (hypothetical protein)
- rfa1 (OB fold-containing protein, nucleic acid binding)
- BRIP1 (DEAD/DEAH box helicase)
- DDB_G0268288 (hypothetical protein)
- hus1 (checkpoint clamp complex protein)

Further genes annotated to more specific terms (5):
- DDB_G0294609 (hypothetical protein)
- rpb9 (RNA polymerase II core subunit)
- lig4 (BRCT domain-containing protein)
- polD1 (DNA polymerase delta catalytic subunit)
- ercc8

GO term: nucleotide-excision repair
A DNA repair process in which a small region of the strand surrounding the damage is removed from the DNA helix as an oligonucleotide. The small gap left in the DNA helix is filled in by the sequential action of DNA polymerase and DNA ligase. Nucleotide excision repair recognizes a wide range of substrates, including damage caused by UV irradiation (pyrimidine dimers and 6-4 photoproducts) and chemicals (intrastrand cross-links and bulky adducts).
Identifier: GO:0006289
Synonyms: NER; pyrimidine-dimer repair, DNA damage excision
Parent terms: is a DNA repair
Child terms with annotated genes: transcription-coupled nucleotide-excision repair (3); nucleotide-excision repair, preincision complex assembly (1); nucleotide-excision repair, DNA gap filling (4); nucleotide-excision repair involved in interstrand cross-link repair (1)
